Disease: retinitis pigmentosa 79
Species: Homo sapiens
Database: Alliance of Genome Resources disease annotations
Description: A retinitis pigmentosa that has material basis in heterozygous mutation in the HK1 gene on chromosome 10q22.
Identifier: DOID:0061108
Synonyms: RP79
Parent terms: is a autosomal dominant disease; is a retinitis pigmentosa
Evidence codes: IAGP association of genotype and phenotype

Associated genes (1):
- HK1 (hexokinase 1): implicated, IAGP
